GO term: acyl-CoA (8-3)-desaturase activity
Species: Canis lupus familiaris
Database: Gene Ontology annotations
Description: Catalysis of the reaction: (8Z,11Z,14Z)-eicosatrienoyl-CoA + 2 Fe(II)-[cytochrome b5] + 2 H+ + O2 = (5Z,8Z,11Z,14Z)-eicosatetraenoyl-CoA + 2 Fe(III)-[cytochrome b5] + 2 H2O. Can also use a substrate with 3 double bonds (a (8Z,11Z,14Z,17Z)-eicosatetraenoyl-CoA) and add a fourth double bond (a (5Z,8Z,11Z,14Z,17Z)-eicosapentaenoyl-CoA).
Identifier: GO:0062076
Synonyms: acyl-CoA D5-desaturase activity; acyl-CoA delta(5)-desaturase activity; acyl-CoA delta5-desaturase activity
Parent terms: is a acyl-CoA desaturase activity
Aspect: molecular function
Evidence codes: IEA electronic annotation

Genes annotated directly (1):
- FADS1 (fatty acid desaturase 1): enables, IEA
